Set: Gastro-enteropancreatic neuroendocrine tumor
Species: Homo sapiens
Database: Enrichr library Rare Diseases AutoRIF Gene Lists
Set type: genes associated with a disease
Resource: https://amp.pharm.mssm.edu/geneshot/

Genes (75):
- CASP7 (caspase 7)
- ADM (adrenomedullin)
- ORAI1 (ORAI calcium release-activated calcium modulator 1)
- KDM6A (lysine demethylase 6A)
- IGF1 (insulin like growth factor 1)
- GLS2 (glutaminase 2)
- FOXM1 (forkhead box M1)
- MGMT (O-6-methylguanine-DNA methyltransferase)
- BRAF (B-Raf proto-oncogene, serine/threonine kinase)
- ALG9 (ALG9 alpha-1,2-mannosyltransferase)
- SSTR5 (somatostatin receptor 5)
- SSTR1 (somatostatin receptor 1)
- CGA (glycoprotein hormones, alpha polypeptide)
- CA2 (carbonic anhydrase 2)
- CDX2 (caudal type homeobox 2)
- CD274 (CD274 molecule)
- APLP2 (amyloid beta precursor like protein 2)
- ANG (angiogenin)
- POLE (DNA polymerase epsilon, catalytic subunit)
- KDR (kinase insert domain receptor)
- MGA (MAX dimerization protein MGA)
- EP300 (EP300 lysine acetyltransferase)
- BAD (BCL2 associated agonist of cell death)
- NODAL (nodal growth differentiation factor)
- RASA1 (RAS p21 protein activator 1)
- CD59 (CD59 molecule (CD59 blood group))
- CRB3 (crumbs cell polarity complex component 3)
- MTOR (mechanistic target of rapamycin kinase)
- BCOR (BCL6 corepressor)
- CTNNB1 (catenin beta 1)
- GLP1R (glucagon like peptide 1 receptor)
- VEGFA (vascular endothelial growth factor A)
- SMARCB1 (SWI/SNF related BAF chromatin remodeling complex subunit B1)
- MKI67 (marker of proliferation Ki-67)
- TP53 (tumor protein p53)
- SYP (synaptophysin)
- ORAI3 (ORAI calcium release-activated calcium modulator 3)
- CASP3 (caspase 3)
- INSR (insulin receptor)
- PTEN (phosphatase and tensin homolog)
- ERBB3 (erb-b2 receptor tyrosine kinase 3)
- CEACAM5 (CEA cell adhesion molecule 5)
- MIB1 (MIB E3 ubiquitin protein ligase 1)
- SST (somatostatin)
- OSCAR (osteoclast associated Ig-like receptor)
- SPEN (spen family transcriptional repressor)
- EGFR (epidermal growth factor receptor)
- CCK (cholecystokinin)
- TLE5 (TLE family member 5, transcriptional modulator)
- IGFBP3 (insulin like growth factor binding protein 3)
- GLS (glutaminase)
- MARCO (macrophage receptor with collagenous structure)
- REN (renin)
- MEN1 (menin 1)
- ATRX (ATRX chromatin remodeler)
- CNBD1 (cyclic nucleotide binding domain containing 1)
- ERAS (ES cell expressed Ras)
- RB1 (RB transcriptional corepressor 1)
- IGF2 (insulin like growth factor 2)
- TYR (tyrosinase)
- ARC (activity regulated cytoskeleton associated protein)
- VHL (von Hippel-Lindau tumor suppressor)
- STS (steroid sulfatase)
- PTS (6-pyruvoyltetrahydropterin synthase)
- CIC (capicua transcriptional repressor)
- APC (APC regulator of Wnt signaling pathway)
- C2 (complement C2)
- E2F1 (E2F transcription factor 1)
- KRAS (KRas proto-oncogene, GTPase)
- TBC1D12 (TBC1 domain family member 12)
- DAXX (death domain associated protein)
- SSTR2 (somatostatin receptor 2)
- MVD (mevalonate diphosphate decarboxylase)
- KIT (KIT proto-oncogene, receptor tyrosine kinase)
- AFP (alpha fetoprotein)
